# histone H4 acetyltransferase activity

Organism: Xenopus laevis
Source: Gene Ontology annotations
Aspect: molecular function
Evidence codes: IEA electronic annotation; ISS sequence or structural similarity

Catalysis of the reaction: acetyl-CoA + histone H4 = CoA + acetyl-histone H4.

Genes annotated directly (4):
- ing3.L (inhibitor of growth family member 3 L homeolog): contributes to, ISS
- naa50.S (N(alpha)-acetyltransferase 50, NatE catalytic subunit S homeolog): enables, ISS
- naa40.S (N(alpha)-acetyltransferase 40, NatD catalytic subunit S homeolog): enables, IEA
- naa40.L (N(alpha)-acetyltransferase 40, NatD catalytic subunit L homeolog): enables, IEA; ISS

Further genes annotated to more specific terms (1):
meaf6.S

Identifier: GO:0010485
Synonyms: H4 histone acetylase activity; H4 histone acetyltransferase activity
Parent terms: is a histone acetyltransferase activity
Child terms with annotated genes: histone H4K5 acetyltransferase activity (1); histone H4K8 acetyltransferase activity (1); histone H4K12 acetyltransferase activity (1)
